# epithelial cell differentiation involved in prostate gland development (GO:0060742)

Organism: Rattus norvegicus
Source: miEAA, GO Annotations indirect mature

microRNAs (1):
rno-miR-200a-3p
